buphthalmos
Xenopus laevis, Alliance of Genome Resources disease annotations

A hydrophthalmos characterized by early onset glaucoma in one or both eyes with elevated intraocular pressure, increased corneal diameter, and swelling of the globe and has symptom early vision loss, photophobia, blepharospasm, tearing, increased corneal diameter, increased corneal thickness, and enlarged globe. Buphthalmos is caused by severe congenital defects of the trabecular meshwork and anterior chamber angle that block aqueous outflow and raises intraocular pressure, leading to optic nerve atrophy and early vision loss.

Identifier: DOID:11211
Synonyms: GLAUCOMA 3A; GLC3; GLC3A; primary congenital glaucoma 3, A; primary congenital glaucoma 3A; simple buphthalmos
Parent terms: is a primary congenital glaucoma; is a hydrophthalmos
Evidence codes: IEA electronic annotation

Associated genes (2):
- cyp1b1.L (cytochrome P450 family 1 subfamily B member 1 L homeolog): implicated via orthology, IEA based on CYP1B1 (Hsa)
- cyp1b1.S (cytochrome P450 family 1 subfamily B member 1 S homeolog): implicated via orthology, IEA based on CYP1B1 (Hsa)
